membrane docking
Homo sapiens, Harmonizome dataset GO Biological Process Annotations 2015

The initial attachment of a membrane or protein to a target membrane. Docking requires only that the proteins come close enough to interact and adhere. (Gene Ontology, GO_0022406)

Link: http://amigo.geneontology.org/amigo/term/GO:0022406
Set type: biological process

Genes (74):
- BLOC1S6 (biogenesis of lysosomal organelles complex 1 subunit 6)
- CAV2 (caveolin 2)
- CEP83 (centrosomal protein 83)
- CHP1 (calcineurin like EF-hand protein 1)
- CPLX2 (complexin 2)
- EXOC4 (exocyst complex component 4)
- EXOC5 (exocyst complex component 5)
- EXOC6 (exocyst complex component 6)
- EXOC6B (exocyst complex component 6B)
- EZR (ezrin)
- ICAM1 (intercellular adhesion molecule 1)
- MSN (moesin)
- NSF (N-ethylmaleimide sensitive factor, vesicle fusing ATPase)
- PEX13 (peroxisomal biogenesis factor 13)
- PEX16 (peroxisomal biogenesis factor 16)
- PEX5 (peroxisomal biogenesis factor 5)
- PEX5L (peroxisomal biogenesis factor 5 like)
- PLEK (pleckstrin)
- RAB10 (RAB10, member RAS oncogene family)
- RAB12 (RAB12, member RAS oncogene family)
- RAB15 (RAB15, member RAS oncogene family)
- RAB26 (RAB26, member RAS oncogene family)
- RAB27A (RAB27A, member RAS oncogene family)
- RAB27B (RAB27B, member RAS oncogene family)
- RAB37 (RAB37, member RAS oncogene family)
- RAB3A (RAB3A, member RAS oncogene family)
- RAB3B (RAB3B, member RAS oncogene family)
- RAB3C (RAB3C, member RAS oncogene family)
- RAB3D (RAB3D, member RAS oncogene family)
- RAB40A (RAB40A, member RAS oncogene family)
- RAB40AL (RAB40A like)
- RAB40B (RAB40B, member RAS oncogene family)
- RAB40C (RAB40C, member RAS oncogene family)
- RAB7A (RAB7A, member RAS oncogene family)
- RAB8A (RAB8A, member RAS oncogene family)
- RAB8B (RAB8B, member RAS oncogene family)
- RABEPK (Rab9 effector protein with kelch motifs)
- RASEF (RAS and EF-hand domain containing)
- ROCK1 (Rho associated coiled-coil containing protein kinase 1)
- SCFD1 (sec1 family domain containing 1)
- SCFD2 (sec1 family domain containing 2)
- SNAP25 (synaptosome associated protein 25)
- SNPH (syntaphilin)
- SNX3 (sorting nexin 3)
- STX11 (syntaxin 11)
- STX12 (syntaxin 12)
- STX16 (syntaxin 16)
- STX17 (syntaxin 17)
- STX19 (syntaxin 19)
- STX1A (syntaxin 1A)
- STX1B (syntaxin 1B)
- STX2 (syntaxin 2)
- STX3 (syntaxin 3)
- STX4 (syntaxin 4)
- STX5 (syntaxin 5)
- STX7 (syntaxin 7)
- STXBP1 (syntaxin binding protein 1)
- STXBP2 (syntaxin binding protein 2)
- STXBP3 (syntaxin binding protein 3)
- SYDE1 (synapse defective Rho GTPase activating protein 1)
- SYT1 (synaptotagmin 1)
- SYTL2 (synaptotagmin like 2)
- TSNARE1 (t-SNARE domain containing 1)
- UNC13A (unc-13 homolog A)
- UNC13B (unc-13 homolog B)
- USO1 (USO1 vesicle transport factor)
- VAMP3 (vesicle associated membrane protein 3)
- VCAM1 (vascular cell adhesion molecule 1)
- VPS18 (VPS18 core subunit of CORVET and HOPS complexes)
- VPS33A (VPS33A core subunit of CORVET and HOPS complexes)
- VPS33B (VPS33B late endosome and lysosome associated)
- VPS45 (vacuolar protein sorting 45 homolog)
- VTI1B (vesicle transport through interaction with t-SNAREs 1B)
- YKT6 (YKT6 vesicular SNARE protein)
